mediastinal malignant lymphoma
Homo sapiens, Harmonizome dataset DISEASES Text-mining Gene-Disease Association Evidence Scores

Set type: disease
Association: gene-disease associations from automated text-mining of biomedical literature
Measurement: association by text-mining

Genes (15):
EPHA7, HOXA5, BCL11A, FUT4, NCOA2, PAX5, DAPK1, PAX2, REL, GPR15, BCL6, CSF3, JAK2, CCND1, MMP9
